Organism: Drosophila melanogaster
Source: FlyEnrichr library GO Biological Process 2018
Set type: genes annotated to a Gene Ontology biological process

Genes (42):
- amx (almondex)
- bib (big brain)
- CG10570 (uncharacterized protein)
- CG10657 (uncharacterized protein)
- CG11286 (uncharacterized protein)
- CG12065 (uncharacterized protein)
- CG13807 (uncharacterized protein)
- CG13983 (uncharacterized protein)
- CG14011 (uncharacterized protein)
- CG14624 (uncharacterized protein)
- CG15330 (uncharacterized protein)
- CG15429 (uncharacterized protein)
- CG15439 (uncharacterized protein)
- CG15443 (uncharacterized protein)
- CG16713 (uncharacterized protein)
- CG2938 (uncharacterized protein)
- CG31122 (uncharacterized protein)
- CG31678 (uncharacterized protein)
- CG32206 (uncharacterized protein)
- CG34345 (uncharacterized protein)
- CG4733 (uncharacterized protein)
- CG5608 (uncharacterized protein)
- CG5674 (uncharacterized protein)
- CG5953 (uncharacterized protein)
- CG7631 (uncharacterized protein)
- CG7668 (uncharacterized protein)
- CG7714 (uncharacterized protein)
- CG8136 (uncharacterized protein)
- CkIIalpha (casein kinase IIalpha)
- Delta (delta)
- Dlip1 (Dorsal interacting protein 1)
- mib1 (mind bomb 1)
- Mmp2 (Matrix metalloproteinase 2)
- N (Notch)
- Nct (Nicastrin)
- NijB (Ninjurin B)
- sca (scabrous)
- Ser (Serrate)
- Tdrd3 (Tudor domain containing 3)
- Trmt6 (tRNA methyltransferase 6 non-catalytic subunit)
- Trpml (Transient receptor potential cation channel, mucolipin)
- Tti1 (Telo2 interacting protein 1)

Set: lateral inhibition (GO:0046331)
